Organism: Homo sapiens
Source: Harmonizome dataset DisGeNET Gene-Disease Associations
Set type: disease
Association: gene-disease associations curated from genetic association studies
Measurement: genetic association by data aggregation from genome-wide association and other genetic association studies

Genes (156):
OPN1LW, DNAAF19, GJA8, SLC4A4, IL13, RPGR, DRC2, GNAQ, ACD, SECTM1, CCNO, TGFBI, MUC1, GNPTAB, CRYBB2, CRYGD, PAX6, COL17A1, COL5A2, PTPRG, DNAI1, DZANK1, CRYBA4, DNAAF6, WDHD1,
DNAAF3, CLDN1, AGK, BCL2, GCDH, LOX, GAS2L2, CHST6, FIP1L1, SLC25A4, UBIAD1, GSN, PRDM5, LRRC56, VPS35, DCN, IL2, TGFB1, DNAAF2, COL10A1, ZNF469, STS, GPR35, RSPH4A, MLYCD,
DRC1, IL10, PDCD1, SELPLG, COL18A1, GLA, CDK13, CHIC2, LTF, NOD2, CFAP300, CRYGC, POSTN, GABPA, ODAD2, ODAD3, OCLN, VSX1, FAS, LOXHD1, PET117, CAT, CCDC39, ODAD4, HYDIN,
EPYC, DNAAF11, LUM, RSPH1, COL8A1, GGT1, CXCL8, KRT17, GCG, KRT6A, COL5A1, SOX2, GRHL2, MBTPS2, TACSTD2, KAT14, KRT16, MATN4, KRT3, IL4, DNAJB13, KRT12, JUN, DNAH11, FAP,
MT-CO2, ODAD1, MCIDAS, CRYAA, CCDC40, COL1A1, SLC4A11, MPDZ, RSPH3, ZEB1, EXOSC2, CTSA, SPARC, TGFB2, DNAAF4, HTRA1, DRC4, CFAP298, DNAAF5, DNAH5, CRYBB1, NFE2L2, DNAH1, TBCD, KRT6B,
SPAG1, RSPH9, JAG1, KERA, MMRN1, ZMYND10, MAF, OVOL2, GNAS, COL8A2, STK36, COX8A, NME8, OFD1, SELP, OPN1MW, WNT7A, AGBL1, DNAL1, ZNF133, PLOD1, DNAI2, TCF4, IL6, ZNF143,
CLDN7, SBK1, DNAAF1, SHH, COL4A3, TG

Gene list: Corneal Dystrophy
Link: https://www.disgenet.org/browser/0/1/0/C0521723
